Organism: Homo sapiens
Source: Harmonizome
Statements describing functions of genes distilled from biomedical publications

## tumorbone
Genes: DDR1, GDF15, MMP7

## subunitdependent
Genes: ITGA4, ITGA6, ITGB1

## inversus
Genes: DNAAF3, DNAH11, FOXL2, PISRT1, SESN1, ZIC3

## sandwichlike
Genes: CCR2, DEFB106A

## repairregeneration
Genes: CXCL12, HGF, LIF, TPM4

## lobespecific
Genes: CALM1, NOS3

## proteinpermeable
Genes: BAK1, BAX, BCL2L1

## cancercrc
Genes: AKT1, CAT, CXCL8, DUSP10, KRAS, VEGFA

## lungderived
Genes: CYP1A1, CYP1B1, PF4, SCNN1A, SFTPA1

## leukemianet
Genes: MN1, TET2

## weightar
Genes: AR, CAPN2

## rooted
Genes: ADAM17, APP, F2, GJA1

## apoptosisresistance
Genes: BAD, BCL2L14, BMF, PRKCB, ZAP70

## transcriptionallyinactive
Genes: AR, SIAH2

## tumorforming
Genes: EGLN1, NEWENTRY

## transcriptionenhancing
Genes: ETV5, SUMO1

## macrophagedependent
Genes: CCL1, CCL22, CCR4, IL10, LCN2

## ivdependent
Genes: IL6, NFKBIZ

## transporter4
Genes: SLC2A4, SLC30A4, SLC30A6

## genesarg753gln
Genes: TLR2, TLR4

## tip48
Genes: SNU13, NOP56, NOP58, RUVBL1, RUVBL2

## proteintyr
Genes: FOS, PTPN2, SRC

## finger1
Genes: CTSB, ERBB2, MZF1

## conditionsin
Genes: GSTM1, GSTP1

## transcription3
Genes: CSE1L, NFKB1, STAT3

## gpr87
Genes: GPR87, PROM1, TP53

## atf
Genes: ATF5, STAT6

## ischemiamodified
Genes: ALB, CRP, PAPPA

## metabolismdependent
Genes: AGR2, TXNIP

## deathsurvival
Genes: CHRNA7, CNR1, PIK3CG


Collection: GeneRIF Biological Term Annotations
